Clear Cell Meningioma
Homo sapiens, DisGeNET, curated associations

UMLS: C0431121
Class: Neoplastic Process

Associated genes (12):
- AKT1 (AKT serine/threonine kinase 1): score 0.30; CTD; 1 papers
- ALAD (aminolevulinate dehydratase): score 0.30; CTD; 1 papers
- CST3 (cystatin C): score 0.30; CTD; 1 papers
- CSTB (cystatin B): score 0.30; CTD; 1 papers
- CTSL (cathepsin L): score 0.30; CTD; 1 papers
- HES1 (hes family bHLH transcription factor 1): score 0.30; CTD; 1 papers
- NF2 (NF2, moesin-ezrin-radixin like (MERLIN) tumor suppressor): score 0.30; CTD; 1 papers
- PGR (progesterone receptor): score 0.30; CTD; 3 papers
- PTEN (phosphatase and tensin homolog): score 0.30; CTD; 1 papers
- SMO (smoothened, frizzled class receptor): score 0.30; CTD; 1 papers
- MLLT10 (MLLT10 histone lysine methyltransferase DOT1L cofactor): score 0.30; CTD; 1 papers
- BAP1 (BRCA1 associated deubiquitinase 1): score 0.30; CTD; 1 papers
